Pbrm1 (polybromo 1)
Mus musculus, TFLink, small-scale evidence

Targets (1):
- Il10 (interleukin 10): inferred by curator [TRRUST]; PMID 22336179, 29087512
